Personality Disorders
Homo sapiens, Enrichr library DisGeNET

Set type: genes associated with a disease
Resource: https://www.disgenet.org

Genes (26):
CBS, CHD2, CHRNA7, CSF2, CYP2D6, DNM1, DPYD, DRD2, GABRB3, HTR1A, HTR1B, KCNIP4, KCTD17, LAMC2, MAOA, MAPK10, PRL, SCN1A, SDS, SGCE, SLC6A4, SNAP25, SPOCK3, TOR1A, TPH2,
XK
